nuclear ubiquitin ligase complex
Candida albicans SC5314, Gene Ontology annotations

A ubiquitin ligase complex found in the nucleus.

Identifier: GO:0000152
Parent terms: is a ubiquitin ligase complex; is a nuclear protein-containing complex
Child terms with annotated genes: anaphase-promoting complex (16); SUMO-targeted ubiquitin ligase complex (1); nuclear SCF ubiquitin ligase complex (5); CLRC complex (1)
Aspect: cellular component
Evidence codes: ISS sequence or structural similarity

Genes annotated directly (1):
- NOT4 (CCR4-NOT core ubiquitin-protein ligase subunit): part of, ISS PMID:14702416

Further genes annotated to more specific terms (22):
CDH1 HEX3 CTA6 CAALFM_CR10610CA CAALFM_C500060CA CDC27 CAALFM_C405220CA HRT1 CAALFM_C306810WA CDC53 CAALFM_CR03560WA CAALFM_C304870WA CAALFM_C405340WA APC1 CAALFM_C602300CA UBC4 SKP1 CDC23 CDC4 CAALFM_C107850CA CDC20 CAALFM_C501530CA
